Organism: Homo sapiens
Source: Harmonizome dataset DISEASES Text-mining Gene-Disease Association Evidence Scores 2025
Set type: disease
Association: gene-disease associations from automated text-mining of biomedical literature
Measurement: association by text-mining

Genes (13):
OSTM1, LEMD3, TCIRG1, CLCN7, MESP2, PTH, SOST, BGLAP, CA2, LRP5, SNX10, LFNG, PLEKHM1

Gene set: Axial osteomalacia
An osteosclerosis that results_in coarsening located_in trabecular bone. (Human Disease Ontology, DOID_0080039)
